Organism: Homo sapiens
Source: Human Phenotype Ontology gene annotations

Genes with this phenotype in their diseases (1):
- RPIA (ribose 5-phosphate isomerase A): ribose-5-P isomerase deficiency (OMIM:608611)

Phenotype: Increased level of D-threitol in urine
An increase in the level of D-threitol in the urine.
Identifier: HP:0410059
Parent terms: is a Abnormal urine carbohydrate level
